sperm mitochondrial sheath (GO:0097226)
Rattus norvegicus, miEAA, GO Annotations indirect mature

microRNAs (1):
rno-miR-1-3p
